Organism: Homo sapiens
Source: Harmonizome dataset GeneSigDB Published Gene Signatures
Set type: PubMedID
Association: gene-PubMedID associations by PubMedID of publication reporting gene signature
Measurement: association by data aggregation

Genes (48):
- IGHM (immunoglobulin heavy constant mu)
- MAP3K7 (mitogen-activated protein kinase kinase kinase 7)
- CCNG2 (cyclin G2)
- ST6GALNAC4 (ST6 N-acetylgalactosaminide alpha-2,6-sialyltransferase 4)
- IRF4 (interferon regulatory factor 4)
- FUT8 (fucosyltransferase 8)
- ENTPD1 (ectonucleoside triphosphate diphosphohydrolase 1)
- U2SURP (U2 snRNP associated SURP domain containing)
- RNF138 (ring finger protein 138)
- KIF13B (kinesin family member 13B)
- ATP1B3 (ATPase Na+/K+ transporting subunit beta 3)
- GTF3A (general transcription factor IIIA)
- TGIF1 (TGFB induced factor homeobox 1)
- NFATC2IP (nuclear factor of activated T cells 2 interacting protein)
- WDR12 (WD repeat domain 12)
- PTPN1 (protein tyrosine phosphatase non-receptor type 1)
- SH3BP5 (SH3 domain binding protein 5)
- MARCHF3 (membrane associated ring-CH-type finger 3)
- HSP90B1 (heat shock protein 90 beta family member 1)
- PNP (purine nucleoside phosphorylase)
- SLA (Src like adaptor)
- ADNP2 (ADNP homeobox 2)
- IL10RA (interleukin 10 receptor subunit alpha)
- PBX2 (PBX homeobox 2)
- CNP (2',3'-cyclic nucleotide 3' phosphodiesterase)
- BATF (basic leucine zipper ATF-like transcription factor)
- PDCD11 (programmed cell death 11)
- HCK (HCK proto-oncogene, Src family tyrosine kinase)
- PIM2 (Pim-2 proto-oncogene, serine/threonine kinase)
- SNX11 (sorting nexin 11)
- TNFRSF13B (TNF receptor superfamily member 13B)
- NT5DC2 (5'-nucleotidase domain containing 2)
- BID (BH3 interacting domain death agonist)
- TCF4 (transcription factor 4)
- AVEN (apoptosis and caspase activation inhibitor)
- MC3R (melanocortin 3 receptor)
- RUBCNL (rubicon like autophagy enhancer)
- CREB3L2 (cAMP responsive element binding protein 3 like 2)
- CFLAR (CASP8 and FADD like apoptosis regulator)
- SLC19A2 (solute carrier family 19 member 2)
- PMM2 (phosphomannomutase 2)
- UCK2 (uridine-cytidine kinase 2)
- ABCE1 (ATP binding cassette subfamily E member 1)
- NOC2L (NOC2 like nucleolar associated transcriptional repressor)
- B4GALT2 (beta-1,4-galactosyltransferase 2)
- PEX26 (peroxisomal biogenesis factor 26)
- USP13 (ubiquitin specific peptidase 13)
- PLK3 (polo like kinase 3)

Gene list: 15876249-Appendix1
Study: PMID:15876249
Link: http://genesigdb.org/genesigdb/signaturedetail.jsp?signatureId=15876249-Appendix1
